# PMC7674452-41598 2020 76891 MOESM1 ESM.xlsx-Enrichment Down-Reg genes-Unnamed 10

Organism: Homo sapiens
Source: Enrichr library Rummagene signatures
Set type: gene sets mined from supplementary tables of open-access papers
Resource: https://rummagene.com/

Labelled down (59):
ADH5, AKAP12, AP2A2, APC, ATP1B1, ATP2A2, ATP5F1A, ATP5MC3, ATP6V0D1, ATP6V1C1, ATP6V1D, ATP6V1E1, CDC27, CDC42, CDK5R1, CFL2, CHL1, DKK3, DYNC1LI1, DYNLL2, GNB1, GNG3, GRIA3, HK1, HNRNPD,
KRAS, LAPTM4B, MAPK1, MAPK10, MAPK8, MTMR4, NCALD, NDUFA2, NUP50, PAK3, PGK1, PI4K2A, PI4KA, PLCB1, PLD3, PPP2CA, PPP2R2B, PPP2R5C, PPP3CB, PRKACB, PSMB4, PSMB7, PSMC1, PSMC2, PSMD1,
PSMD2, PSMD4, SAMM50, TUBA1C, TUBA4A, UHMK1, UQCR10, YWHAH, YWHAZ

Study: PMC7674452
